Organism: Homo sapiens
Source: Alliance of Genome Resources disease annotations
Evidence codes: IAGP association of genotype and phenotype

Associated genes (1):
- FGF8 (fibroblast growth factor 8): implicated, IAGP

Disease: hypogonadotropic hypogonadism 6 with or without anosmia
A hypogonadotropic hypogonadism that is characterized by autosomal dominant inheritance and has material basis in heterozygous mutation in the FGF8 gene on chromosome 10q24, sometimes in association with mutation in another gene.
Identifier: DOID:0090086
Synonyms: FGF8-RELATED CONDITION; HH6
Parent terms: is a autosomal dominant disease; is a hypogonadotropic hypogonadism
